Organism: Homo sapiens
Source: Enrichr library Rare Diseases AutoRIF Gene Lists
Set type: genes associated with a disease
Resource: https://amp.pharm.mssm.edu/geneshot/

Genes (25):
RUNX1, FBN1, CHAT, SNRPF, GINS2, PLCL1, CLMB, SST, DGCR2, FAS, TGFB2, GABRB3, SCARF2, SNRPN, PTER, NCAM2, SOX10, SOX9, SATB2, SMAD2, IRF8, FBN2, COX4I1, SKI, AHSG

Gene set: Arachnodactyly mental retardation dysmorphism
